Organism: Dictyostelium discoideum
Source: Gene Ontology annotations
Aspect: cellular component
Evidence codes: IBA biological aspect of ancestor

Genes annotated directly (2):
- cdc45 (cell division cycle protein 45): part of, IBA
- orcC (origin recognition complex subunit 3): part of, IBA

Further genes annotated to more specific terms (4):
- gins3 (GINS complex subunit 3)
- gins2 (GINS complex subunit 2)
- gins1 (GINS complex subunit 1)
- gins4 (GINS complex subunit 4)

GO term: DNA replication preinitiation complex
A protein-DNA complex assembled at eukaryotic DNA replication origins immediately prior to the initiation of DNA replication. The preinitiation complex is formed by the assembly of additional proteins onto an existing prereplicative complex. In budding yeast, the additional proteins might include Cdc45p, Sld2p, Sld3p, Dpb11p, DNA polymerases, and others; in fission yeast the GINS complex is present.
Identifier: GO:0031261
Synonyms: pre-IC
Parent terms: is a protein-DNA complex; is a nuclear protein-containing complex; part of nucleoplasm
Child terms with annotated genes: GINS complex (4); CMG complex (1)
